Organism: Mus musculus
Source: Alliance of Genome Resources curated wild-type expression
Aspect: anatomical structure

Genes expressed here (38):
- Bcl9l (B cell CLL/lymphoma 9-like): (TS23, RNA in situ) PMID:21267068
- Btbd3 (BTB domain containing 3): (TS23, RNA in situ) PMID:21267068
- Ccn2 (cellular communication network factor 2): (TS23, RNA in situ) PMID:21267068
- Col27a1 (collagen, type XXVII, alpha 1): (TS23, RNA in situ) PMID:21267068
- Col2a1 (collagen, type II, alpha 1): (TS23, RNA in situ) PMID:21267068
- Col9a1 (collagen, type IX, alpha 1): (TS23, RNA in situ) PMID:21267068
- Crispld1 (cysteine-rich secretory protein LCCL domain containing 1): (TS23, RNA in situ) PMID:21267068
- Cthrc1 (collagen triple helix repeat containing 1): (TS23, RNA in situ) PMID:21267068
- Cytl1 (cytokine-like 1): (TS23, RNA in situ) PMID:21267068
- Emp3 (epithelial membrane protein 3): (TS23, RNA in situ) PMID:21267068
- Enpp2 (ectonucleotide pyrophosphatase/phosphodiesterase 2): (TS23, RNA in situ) PMID:21267068
- Erg (ETS transcription factor): (TS23, RNA in situ) PMID:21267068
- Fgfrl1 (fibroblast growth factor receptor-like 1): (TS23, RNA in situ) PMID:21267068
- Fibin (fin bud initiation factor homolog (zebrafish)): (TS23, RNA in situ) PMID:21267068
- Foxc2 (forkhead box C2): (TS23, RNA in situ) PMID:21267068
- Foxf2 (forkhead box F2): (TS23, RNA in situ) PMID:21267068
- Foxp2 (forkhead box P2): (TS23, RNA in situ) PMID:21267068
- Foxq1 (forkhead box Q1): (TS23, RNA in situ) PMID:21267068
- Gli3 (GLI-Kruppel family member GLI3): (TS23, RNA in situ) PMID:21267068
- Haus4 (HAUS augmin-like complex, subunit 4): (TS23, RNA in situ) PMID:21267068
- Hoxa13 (homeobox A13): (TS23, RNA in situ) PMID:21267068
- Jdp2 (Jun dimerization protein 2): (TS23, RNA in situ) PMID:21267068
- Lars1 (leucyl-tRNA synthetase 1): (TS23, RNA in situ) PMID:21267068
- Marchf2 (membrane associated ring-CH-type finger 2): (TS23, RNA in situ) PMID:21267068
- Podn (podocan): (TS23, RNA in situ) PMID:21267068
- Pou3f3 (POU domain, class 3, transcription factor 3): (TS23, RNA in situ) PMID:21267068
- Ptch1 (patched 1): (TS23, RNA in situ) PMID:21267068
- Runx2 (runt related transcription factor 2): (TS23, RNA in situ) PMID:21267068
- Serpine2 (serine (or cysteine) peptidase inhibitor, clade E, member 2): (TS23, RNA in situ) PMID:21267068
- Slc38a2 (solute carrier family 38, member 2): (TS23, RNA in situ) PMID:21267068
- Slc38a6 (solute carrier family 38, member 6): (TS23, RNA in situ) PMID:21267068
- Stard3nl (STARD3 N-terminal like): (TS23, RNA in situ) PMID:21267068
- Tgif2 (TGFB-induced factor homeobox 2): (TS23, RNA in situ) PMID:21267068
- Tmc5 (transmembrane channel-like gene family 5): (TS23, RNA in situ) PMID:21267068
- Tox (thymocyte selection-associated high mobility group box): (TS23, RNA in situ) PMID:21267068
- Wscd2 (WSC domain containing 2): (TS23, RNA in situ) PMID:21267068
- Wwp2 (WW domain containing E3 ubiquitin protein ligase 2): (TS23, RNA in situ) PMID:21267068
- Zfp469 (zinc finger protein 469): (TS23, RNA in situ) PMID:21267068

Structure: forelimb digit 1 phalanx
Identifier: EMAPA:19113
Parent terms: is a forelimb phalanx; part of forelimb digit 1
